# adiponectin

Organism: Homo sapiens
Source: Harmonizome dataset GeneRIF Biological Term Annotations
Set type: biological term
Association: gene-biological term associations from literature-supported statements describing functions of genes
Measurement: association by literature curation

Genes (191):
PNPLA3, VEGFC, CCN2, CNR1, IL10, HCAR2, SERPINE1, PRKAB1, CEBPA, MLST8, CFD, UCP3, GAS6, GCG, MAPK1, RAB5A, ARL15, PYY, KNG1, RAB11FIP1, CRH, SOCS3, LPL, STK11, FGB,
IGFBP1, CSNK2B, CCL3, PRKAA1, CDC42, APOE, OSBPL11, MMP13, IL6, TNF, PPARG, RACK1, SFRP5, INSR, LEPQTL1, TCERG1L, SYK, ADIPOR1, ABCA1, IL12A, RXRA, GHRL, JAK3, AKT1, TNFAIP3,
PPARD, FGF21, AGT, ALDH2, MTOR, MMP2, TRPC1, LEPR, MUC1, C3, FER, CCR5, STAR, BGLAP, TNFRSF11B, PTGS2, BCL3, PLA2G7, INHBA, IL1B, ATF3, IL18, SPP1, NFYC, ICAM1,
AHSG, UCP1, IL13, CFH, RETN, FTO, TNIP3, MAP3K14, NOS3, PTEN, ADIPQTL3, AGER, IRS1, MMP3, RAC1, APOA1, FLT1, MPO, ANGPTL3, ADIPOQ, CXCR4, FOXO4, STAT3, MMP9, MAPK3,
CXCL8, TACR1, VCAM1, ASAH2, PPARA, PRKAA2, CCL2, CCL5, TLR4, ITLN1, MTHFR, MCAM, SERPINA6, TFAP2B, HSD11B1, INS, CRP, SHBG, SELENOP, OSBPL8, NAMPT, MIR146B, STEAP4, RPTOR, NFKB1,
ADIPOR2, DKK1, CSNK2A1, PPARGC1A, APLN, RBP4, IGF1, TRAF1, HMOX1, ERO1B, OSM, TLR1, APPL2, IGFBP5, IL12B, PAPPA, SERPINA12, HNF4A, FAAH, TNFSF11, PON1, ADH1B, PAQR3, BMP2, EGFR,
AGTR1, CAV1, GGA1, TXNDC5, SCD, TIMP1, MMP1, NFE2L2, LIPG, PTPN1, FGF19, HBA1, CDH13, KISS1, NPPB, CCL4, SREBF1, TLR2, FABP4, CCR2, MIR150, PTH, APPL1, ENG, EDN1,
RARRES2, GP6, IL1RN, ATG5, GSK3B, VEGFA, FOXO1, BAMBI, ADIPQTL4, SELE, SERPINA1, THBD, CAMKK1, LIPC, LEP, TRPC5
